Set: SIN3A HepG2 hg19
Species: Homo sapiens
Database: Enrichr library ENCODE TF ChIP-seq 2015
Set type: target genes near binding peaks of a transcription factor in ChIP experiments
Resource: http://genome.ucsc.edu/ENCODE/downloads.html

Genes (955):
AAGAB, AAK1, AAR2, ABAT, ABI2, ACADSB, ACBD5, ACOT1, ACOT7, ACOT8, ACOX3, ACSL5, ACSM2A, ACTR6, ADCK5, ADH5, AFG2A, AIRIM, AKIRIN2, ALDH7A1, ALDOA, ALG8, ALKBH8, AMOTL2, ANAPC1,
ANAPC10, ANAPC13, ANKRD40, ANO8, AP3B1, AP4B1, AP5S1, APMAP, APOBEC3B, APOBEC3F, APOBEC3G, APOL1, APOLD1, AREL1, ARFGAP1, ARFRP1, ARHGAP11B, ARK2N, ARL4A, ARMC7, ASB16-AS1, ASB3, ASF1A, ATAD2B, ATAD5,
ATG14, ATG4C, ATG9A, ATP6V0B, ATP6V0D1, ATRIP, AUNIP, AURKA, BABAM2, BANF1, BBS1, BBS4, BCL2L2, BCL2L2-PABPN1, BCS1L, BDH1, BDP1, BIN3, BKGD, BLM, BLOC1S6, BLZF1, BOP1, BORCS5, BORCS6,
BPNT1, BPNT2, BRCA1, BRD8, BUD23, BUD31, C11orf52, C16orf86, C17orf75, C18orf32, C1orf159, C2CD3, C2CD4A, C3, C9orf43, C9orf78, CARS1, CCDC148, CCDC191, CCDC25, CCDC47, CCDC57, CCN2, CCT8, CD2BP2,
CDADC1, CDC20, CDC45, CDC6, CDCA5, CDCA8, CDK1, CDK11A, CDK11B, CDK4, CDK7, CEBPZ, CENPE, CENPK, CENPO, CENPW, CEP112, CEP152, CEP162, CEP68, CFAP20, CFAP210, CFAP263, CFAP298, CFAP36,
CFAP410, CGGBP1, CHMP1B, CILK1, CIMIP5, CITED2, CKS2, COA5, COPB1, COPE, COPS3, COQ10B, COX8A, CPLANE2, CPSF1, CREBRF, CSNK1G1, CSTF3, CTTN, CTU2, CUTC, CWC15, CWC25, DBNL, DCAF17,
DCAF5, DCDC1, DCK, DCTN2, DCTN5, DCUN1D5, DDB1, DDIAS, DDIT3, DDX10, DDX19A, DDX46, DDX51, DENR, DFFA, DHDDS, DHODH, DHRS13, DHRS4L2, DHX38, DHX57, DIAPH3, DNAAF1, DNAAF11, DNAAF2,
DNAH12, DNAJB2, DNAJC14, DNAJC16, DNAJC24, DNTTIP1, DNTTIP2, DOP1B, DPH1, DPH2, DPH3, DPP9, DPY30, DRC4, DRG1, DTYMK, DYNC2I1, DYNLRB2, ECE2, EDC3, EDEM1, EEF2, EFCAB10, EFCAB11, EFCAB7,
EIF1AD, EIF3H, EIF3I, EIF4A2, EIF4A3, EIF4B, EIF4ENIF1, EIF5B, ELOF1, ELOVL6, EMC7, EMG1, ENDOV, ENKUR, EOLA1, EP400, EPB41L2, EPCIP-AS1, EPHA2, ERBB2, ERCC5, ERI2, ERMARD, ESCO2, ETV4,
EXO1, EXOSC3, EXOSC5, EXOSC8, EXOSC9, F2, FAM114A2, FAM120AOS, FAM162A, FAM174A, FAM185A, FAM234A, FAM27B, FAM27C, FAM3C, FANCA, FANCB, FANK1, FASTKD4, FBXL12, FBXL9P, FBXO22, FBXO32, FBXW2, FCF1,
FDPS, FKBP15, FKBP1A, FKBP1A-SDCBP2, FKBPL, FLJ42627, FOXJ1, FOXN2, FRAT2, FTO, G2E3, G3BP2, G6PD, GAK, GALE, GALK2, GANAB, GATAD2A, GCC2, GCDH, GDF15, GEMIN7, GFM2, GGA2, GGCX,
GINS1, GLMP, GLTPD2, GNPTG, GOLGA5, GOSR2, GPATCH2, GPATCH3, GPD1, GRB7, GRN, GRPEL1, GSTK1, GTF2B, GTF2F2, GTF2IP1, GTSE1, H1-10, H1-10-AS1, H3-3A, H3C3, H3P6, H4C11, H4C16, H4C3,
H4C5, HARS1, HARS2, HASPIN, HAUS6, HELLS, HELQ, HERC1, HERC2, HES1, HIC2, HIF1A, HIF1AN, HIPK1, HJURP, HMBS, HMGCS1, HP, HPCAL1, HPR, HRH3, HSBP1, HSD17B11, HSDL1, HSP90AA1,
IARS1, ICE2, IDI1, IFT172, IFT20, IFT22, IFT56, IFT70B, IMP3, IMP4, INTS12, INTS4, INTU, IP6K2, IPPK, IQCE, ITFG1, ITGB1, ITPA, KBTBD6, KCTD5, KDM5B, KIAA0753, KICS2, KIF14,
KIF18A, KIF18B, KIF20B, KIF23, KIF4A, KLHDC4, KLHL24, KNTC1, KPNA5, KRT8, LAMTOR2, LARS2, LCMT1, LDAH, LHFPL5, LIG3, LINC00921, LINC01547, LLPH, LOC100093631, LOC100128164, LOC100130000, LOC100130950, LOC100131564, LOC100272217,
LOC100288069, LOC100288842, LOC100289361, LOC100294362, LOC100499227, LOC100505648, LOC100505676, LOC100506649, LOC100506668, LOC100506713, LOC100506844, LOC100507194, LOC100507250, LOC100507462, LOC283050, LOC283922, LOC285074, LOC374443, LOC401980, LOC440288, LOC642361, LOC645513, LOC645676, LOC728407, LOC728613,
LOC728875, LOC81691, LRRC40, LSM3, LTO1, LZTFL1, MAD1L1, MAN2B2, MAN2C1, MAP1LC3B, MAP3K7, MARCHF8, MARF1, MARS1, MBLAC2, MCCC1, MCM3AP-AS1, MCOLN1, MCRIP2, MDH2, MDN1, MED1, MED15, MED17, MED22,
MED31, MED8, MELK, METAP1D, MFAP3, MFSD1, MGC72080, MIB2, MIGA1, MIIP, MIR1538, MIR3175, MIR3615, MIR3652, MIR4453HG, MIR4651, MKRN2, MLX, MMACHC, MMUT, MND1, MPV17L2, MRE11, MRM1, MRM2,
MRPL10, MRPL15, MRPL44, MRPL46, MRPL50, MRPL55, MRPS17, MRPS21, MRPS23, MRPS35, MSTO2P, MT2A, MTMR2, MTRF1L, MTX1, MYBBP1A, MYBL1, MYBL2, MYCBP, MZT1, N4BP2L1, NAA35, NAGPA, NAT9, NCAPD2,
NCAPG, NCAPG2, NCBP3, NCOA3, NCSTN, NDOR1, NDRG1, NDUFA13, NDUFA9, NDUFAF1, NDUFAF2, NDUFAF6, NDUFAF7, NDUFAF8, NDUFB6, NECAB3, NECAP1, NEK10, NEK9, NEMP1, NEURL2, NFIA, NGRN, NHERF1, NIF3L1,
NLE1, NLN, NME1, NME7, NOCT, NOL11, NOL7, NOP14, NOP16, NOP56, NPC1, NPHP1, NPM3, NR1D1, NRBP1, NSA2, NSUN3, NSUN5, NSUN5P2, NSUN6, NUB1, NUBPL, NUDT1, NUDT5, NUF2,
NUP133, NUP50, NUP93, OAS3, ORC3, ORM1, ORM2, OSBPL7, OXLD1, PABPC4, PALB2, PARG, PARK7, PARL, PARN, PARPBP, PBLD, PCCA, PDCD11, PDK1, PEBP1, PET100, PEX11A, PEX13, PEX19,
PFAS, PGAP3, PHB2, PHF14, PHOSPHO2, PHOSPHO2-KLHL23, PI4KAP2, PIGG, PIGN, PIH1D2, PILRB, PIP4K2C, PKMYT1, PLEKHA3, PLPP6, PMS2, PMS2P4, POLD3, POLE3, POLG2, POLR2B, POLR2J, POLR2J4, POLR2K, POLR3A,
POLR3C, POLR3D, POMZP3, POP4, POTEF, PPID, PPIH, PPIL4, PPM1B, PPP2R3B, PPP2R3C, PRIM2, PRKAG1, PRKDC, PRMT7, PRPF18, PRPF8, PSMA6, PSMB7, PSMC3IP, PSMD13, PSMD7, PSME3, PSPH, PTDSS1,
PTRHD1, PUM3, PWP1, QARS, QRSL1, QTRT1, R3HCC1, RAB5IF, RABEPK, RABGEF1, RABGGTB, RABL2A, RACGAP1, RAD23A, RAD54L, RANGAP1, RARS2, RBM34, RBM45, RDH11, RECQL, RECQL4, REXO4, RFC5, RFK,
RFT1, RFWD3, RGPD5, RHOV, RMI1, RMI2, RMND1, RNASEH2A, RNF122, RNF166, RNF25, RNF43, RNMT, RNPC3, RPA1, RPF2, RPL11, RPL22L1, RPL24, RPL28, RPL3, RPL37, RPL38, RPL7A, RPS13,
RPS16, RPS17, RPS19, RPS28, RPS6, RPS7, RRAGA, RRM2, RRP1, RRP15, RRP8, RRS1, RSPH14, RTF2, RUNDC3A, RUVBL1, RWDD2B, SACK1D, SASS6, SDF2, SEC22B, SEC62, SELENOK, SELENOP, SEPHS2,
SEPTIN7P2, SERPINF2, SESN1, SETD6, SETDB1, SF3B1, SF3B5, SFXN2, SGO1, SGO2, SHQ1, SIRT2, SIRT4, SKA1, SKIC8, SKP2, SLC25A28, SLC25A33, SLC25A40, SLC30A6, SLC30A7, SLC38A7, SLC38A9, SLC3A2, SLC7A11,
SLC7A6OS, SLX4IP, SMC6, SMIM26, SMPD2, SMU1, SNAPC5, SNAR-B1, SNAR-B2, SNAR-C1, SNAR-C2, SNAR-C3, SNAR-C4, SNAR-C5, SNF8, SNHG12, SNHG29, SNHG7, SNHG9, SNIP1, SNRNP200, SNRPE, SNX11, SNX24, SNX29,
SPA17, SPAG16, SPAST, SPATA17, SPC24, SPC25, SPEF1, SPHK1, SPNS1, SPRY4, SPRYD4, SPTLC1, SQLE, SRFBP1, SRRM3, SRSF11, SRSF3, SSBP1, STAG3L1, STAG3L2, STAG3L3, STAT1, STK16, STK36, STK4,
STOML1, STRIP1, STX18, SUB1, SULT1A3, SULT1A4, SUMO1, SUPT5H, SURF2, SURF6, SUV39H1, SYF2, SYNRG, TACO1, TAF12, TAF13, TATDN3, TBC1D13, TBC1D22A, TBC1D23, TBCB, TEDC2, TEPSIN, TERF2IP, TESK2,
TFAP4, TFB2M, TFIP11, THOC5, THOP1, THPO, TIAL1, TIMM23, TIMMDC1, TM9SF1, TM9SF2, TMCO1, TMEM106A, TMEM127, TMEM140, TMEM147, TMEM14B, TMEM150A, TMEM179B, TMEM18, TMEM203, TMEM230, TMEM67, TNFAIP1, TNFRSF10D,
TOMM22, TOMM5, TOMM6, TOPBP1, TOR1A, TPH2, TRAIP, TRAPPC14, TRAPPC2L, TRAPPC4, TRIM11, TRIM37, TRIM4, TRIP4, TRMT6, TRMT61A, TSEN2, TSPAN4, TSR3, TTC8, TTF1, TTK, TTLL1, TUBGCP5, TUBGCP6,
TXNDC17, TYMSOS, UBA52, UBALD1, UBALD2, UBE2B, UBE2G2, UBE2T, UBE3D, UBE4A, UBFD1, UBR2, UBR7, UBXN1, UFSP2, UGDH, UGGT1, UHRF2, ULK4, UNC45A, UNC50, UQCC5, URM1, UROD, USE1,
USP2, USP3, USP4, USPL1, UTP14A, UTP15, UTP23, UTP25, VAC14, VCPKMT, VGF, VPS13B, VPS18, VPS33B, VPS50, VPS53, VPS72, VRK1, VTA1, VTRNA1-2, WASH5P, WASH7P, WASHC2EP, WBP4, WDFY1,
WDPCP, WDR25, WDR35, WDR43, WDR6, WDR75, WDR93, WEE1, WFDC3, WRAP53, WTAP, XAB2, XPC, XPO5, XRCC5, XRRA1, YBEY, YIPF3, YKT6, YME1L1, YPEL3, YTHDF2, YWHAE, YWHAZ, ZBBX,
ZC3H10, ZC3H13, ZCCHC17, ZCCHC4, ZDHHC4, ZFYVE26, ZKSCAN2, ZNF112, ZNF121, ZNF136, ZNF205, ZNF207, ZNF226, ZNF23, ZNF234, ZNF235, ZNF252P, ZNF252P-AS1, ZNF256, ZNF271P, ZNF273, ZNF283, ZNF286B, ZNF324, ZNF337,
ZNF345, ZNF350, ZNF367, ZNF396, ZNF416, ZNF461, ZNF473, ZNF490, ZNF530, ZNF551, ZNF552, ZNF600, ZNF621, ZNF622, ZNF669, ZNF684, ZNF747, ZNF765, ZNF766, ZNF771, ZNF778, ZNF841, ZNF846, ZNF850, ZNF90,
ZNHIT2, ZPR1, ZSCAN12, ZSCAN16, ZWINT
